# Metaphase plate

Organism: Homo sapiens
Source: Enrichr library Jensen COMPARTMENTS
Set type: proteins located in a subcellular compartment
Resource: http://compartments.jensenlab.org/

Genes (150):
- ABCD2 (ATP binding cassette subfamily D member 2)
- ADAP2 (ArfGAP with dual PH domains 2)
- AJUBA (ajuba LIM protein)
- AKAP13 (A-kinase anchoring protein 13)
- AKAP8 (A-kinase anchoring protein 8)
- APC (APC regulator of Wnt signaling pathway)
- AURKA (aurora kinase A)
- AURKB (aurora kinase B)
- BAG3 (BAG cochaperone 3)
- BUB1 (BUB1 mitotic checkpoint serine/threonine kinase)
- BUB1B (BUB1 mitotic checkpoint serine/threonine kinase B)
- BUB3 (BUB3 mitotic checkpoint protein)
- CBX1 (chromobox 1)
- CCNB1 (cyclin B1)
- CCNB1IP1 (cyclin B1 interacting protein 1)
- CDC20 (cell division cycle 20)
- CDC25B (cell division cycle 25B)
- CDC25C (cell division cycle 25C)
- CDC27 (cell division cycle 27)
- CDC34 (cell division cycle 34, ubiquitin conjugating enzyme)
- CDCA5 (cell division cycle associated 5)
- CDCA8 (cell division cycle associated 8)
- CDK1 (cyclin dependent kinase 1)
- CDK5RAP2 (CDK5 regulatory subunit associated protein 2)
- CENPA (centromere protein A)
- CENPE (centromere protein E)
- CENPF (centromere protein F)
- CENPH (centromere protein H)
- CENPI (centromere protein I)
- CENPQ (centromere protein Q)
- CENPS (centromere protein S)
- CHD6 (chromodomain helicase DNA binding protein 6)
- CHD7 (chromodomain helicase DNA binding protein 7)
- CHEK1 (checkpoint kinase 1)
- CHMP2A (charged multivesicular body protein 2A)
- CIB3 (calcium and integrin binding family member 3)
- CIPC (CLOCK interacting pacemaker)
- CKAP2 (cytoskeleton associated protein 2)
- CLASP1 (cytoplasmic linker associated protein 1)
- CLIP1 (CAP-Gly domain containing linker protein 1)
- CWC22 (CWC22 spliceosome associated protein)
- DCTN2 (dynactin subunit 2)
- DICER1 (dicer 1, ribonuclease III)
- DLGAP5 (DLG associated protein 5)
- EIF4E1B (eukaryotic translation initiation factor 4E family member 1B)
- EIF4E2 (eukaryotic translation initiation factor 4E family member 2)
- EIF4E3 (eukaryotic translation initiation factor 4E family member 3)
- ERCC6L (ERCC excision repair 6 like DNA helicase)
- ERH (ERH mRNA splicing and mitosis factor)
- FOXN1 (forkhead box N1)
- GDF9 (growth differentiation factor 9)
- GNE (glucosamine (UDP-N-acetyl)-2-epimerase/N-acetylmannosamine kinase)
- GOLGA4 (golgin A4)
- GRWD1 (glutamate rich WD repeat containing 1)
- GSTCD (glutathione S-transferase C-terminal domain containing)
- H1-0 (H1.0 linker histone)
- H3-3A (H3.3 histone A)
- H3-3B (H3.3 histone B)
- H3C12 (H3 clustered histone 12)
- H3C3 (H3 clustered histone 3)
- H3C6 (H3 clustered histone 6)
- HASPIN (histone H3 associated protein kinase)
- HAUS1 (HAUS augmin like complex subunit 1)
- HSA-MIR-140-5P
- HSPB8 (heat shock protein family B (small) member 8)
- HTR1E (5-hydroxytryptamine receptor 1E)
- IL6ST (interleukin 6 cytokine family signal transducer)
- ILF2 (interleukin enhancer binding factor 2)
- ILF3 (interleukin enhancer binding factor 3)
- INCENP (inner centromere protein)
- INPP5E (inositol polyphosphate-5-phosphatase E)
- KIF11 (kinesin family member 11)
- KIF18A (kinesin family member 18A)
- KIF23 (kinesin family member 23)
- KIF2C (kinesin family member 2C)
- KIF4A (kinesin family member 4A)
- KIFC1 (kinesin family member C1)
- KNL1 (kinetochore scaffold 1)
- KNSTRN (kinetochore localized astrin (SPAG5) binding protein)
- L1CAM (L1 cell adhesion molecule)
- M1AP (meiosis 1 associated protein)
- MAP1S (microtubule associated protein 1S)
- MAPRE2 (microtubule associated protein RP/EB family member 2)
- MCM4 (minichromosome maintenance complex component 4)
- MEI1 (meiotic double-stranded break formation protein 1)
- MIS12 (MIS12 kinetochore complex component)
- MOB2 (MOB kinase activator 2)
- MYCL (MYCL proto-oncogene, bHLH transcription factor)
- MYL12A (myosin light chain 12A)
- MYL12B (myosin light chain 12B)
- MYO5B (myosin VB)
- NCBP1 (nuclear cap binding protein subunit 1)
- NDC80 (NDC80 kinetochore complex component)
- NDE1 (nudE neurodevelopment protein 1)
- NFIC (nuclear factor I C)
- NPAS4 (neuronal PAS domain protein 4)
- NUF2 (NUF2 component of NDC80 kinetochore complex)
- NUMA1 (nuclear mitotic apparatus protein 1)
- NUP188 (nucleoporin 188)
- NUTF2 (nuclear transport factor 2)
- ORC5 (origin recognition complex subunit 5)
- ORC6 (origin recognition complex subunit 6)
- PAFAH1B1 (platelet activating factor acetylhydrolase 1b regulatory subunit 1)
- PAK4 (p21 (RAC1) activated kinase 4)
- PDE3A (phosphodiesterase 3A)
- PIAS4 (protein inhibitor of activated STAT 4)
- PLK1 (polo like kinase 1)
- PPP2CB (protein phosphatase 2 catalytic subunit beta)
- PTPA (protein phosphatase 2 phosphatase activator)
- PTTG1 (PTTG1 regulator of sister chromatid separation, securin)
- RAD21 (RAD21 cohesin complex component)
- RANBP1 (RAN binding protein 1)
- RBBP4 (RB binding protein 4, chromatin remodeling factor)
- RBBP7 (RB binding protein 7, chromatin remodeling factor)
- RPL3 (ribosomal protein L3)
- SACK1D (scaffolding CK1 anchoring protein D)
- SEPTIN2 (septin 2)
- SGO1 (shugoshin 1)
- SGO2 (shugoshin 2)
- SGTA (small glutamine rich tetratricopeptide repeat co-chaperone alpha)
- SKA1 (spindle and kinetochore associated complex subunit 1)
- SKA2 (spindle and kinetochore associated complex subunit 2)
- SKIC3 (SKI3 subunit of superkiller complex)
- SLCO2A1 (solute carrier organic anion transporter family member 2A1)
- SMC3 (structural maintenance of chromosomes 3)
- SMC4 (structural maintenance of chromosomes 4)
- SNX9 (sorting nexin 9)
- SPAG5 (sperm associated antigen 5)
- SPC24 (SPC24 component of NDC80 kinetochore complex)
- SPOUT1 (SPOUT domain containing methyltransferase 1)
- SPRN (shadow of prion protein)
- SRY (sex determining region Y)
- STAG1 (STAG1 cohesin complex component)
- TACC3 (transforming acidic coiled-coil containing protein 3)
- TERF2 (telomeric repeat binding factor 2)
- TFCP2 (transcription factor CP2)
- TLK1 (tousled like kinase 1)
- TLX1 (T cell leukemia homeobox 1)
- TNKS (tankyrase)
- TP53BP1 (tumor protein p53 binding protein 1)
- TPRG1L (tumor protein p63 regulated 1 like)
- TRIP13 (thyroid hormone receptor interactor 13)
- UBE2C (ubiquitin conjugating enzyme E2 C)
- UBR1 (ubiquitin protein ligase E3 component n-recognin 1)
- VPS18 (VPS18 core subunit of CORVET and HOPS complexes)
- VRK1 (VRK serine/threonine kinase 1)
- WEE1 (WEE1 G2 checkpoint kinase)
- ZFY (zinc finger protein Y-linked)
- ZW10 (zw10 kinetochore protein)
- ZWILCH (zwilch kinetochore protein)
